Organism: Dictyostelium discoideum
Source: Gene Ontology annotations
Aspect: molecular function
Evidence codes: IBA biological aspect of ancestor; IDA direct assay; IEA electronic annotation; ISS sequence or structural similarity

Genes annotated directly (4):
- PIPkinA (ankyrin repeat-containing protein): enables, IDA PMID:11689442; IEA
- DDB_G0267588 (hypothetical protein): enables, IEA; ISS
- DDB_G0292190 (hypothetical protein): enables, IEA; ISS
- DDB_G0291370: enables, IBA

Genes annotated directly: enables, IEA (6):
- DDB_G0272638 (phosphatidylinositol-4-phosphate 5-kinase family protein)
- DDB_G0274067 (phosphatidylinositol-4-phosphate 5-kinase family protein)
- DDB_G0280377 (hypothetical protein)
- DDB_G0286115 (phosphatidylinositol-4-phosphate 5-kinase family protein)
- pip5k3 (1-phosphatidylinositol-3-phosphate 5-kinase)
- rpkA (G-protein-coupled receptor family protein)

Further genes annotated to more specific terms (11):
pikB, pikD, DDB_G0277537, pikG, pikH, pikE, pikF, DDB_G0280813, pikA, DDB_G0286479, pikC

GO term: phosphatidylinositol kinase activity
Catalysis of the reaction: ATP + a phosphatidylinositol = ADP + a phosphatidylinositol phosphate.
Identifier: GO:0052742
Synonyms: 1-phosphatidylinositol kinase activity
Parent terms: is a lipid kinase activity; is a phosphotransferase activity, alcohol group as acceptor
Child terms with annotated genes: 1-phosphatidylinositol-3-phosphate 5-kinase activity (1); 1-phosphatidylinositol 4-kinase activity (3); 1-phosphatidylinositol-3-kinase activity (8); 1-phosphatidylinositol-4-phosphate 5-kinase activity (8); 1-phosphatidylinositol-5-phosphate 4-kinase activity (1); 1-phosphatidylinositol-4-phosphate 3-kinase activity (6); 1-phosphatidylinositol-4,5-bisphosphate 3-kinase activity (2); 1-phosphatidylinositol-5-kinase activity (1)
